GOMF_STRUCTURAL_MOLECULE_ACTIVITY_CONFERRING_ELASTICITY
Mus musculus, MSigDB 2026.2.Mm, GO molecular function

structural molecule activity conferring elasticity

Exact source: GO:0097493

Members (8):
- Ahnak (AHNAK nucleoprotein)
- Efemp2 (epidermal growth factor-containing fibulin-like extracellular matrix protein 2)
- Eln (elastin)
- Emilin1 (elastin microfibril interfacer 1)
- Emilin2 (elastin microfibril interfacer 2)
- Fbln5 (fibulin 5)
- Mfap5 (microfibrillar associated protein 5)
- Ttn (titin)
